Disease: primary hyperoxaluria type 1
Species: Caenorhabditis elegans
Database: Alliance of Genome Resources disease annotations
Description: A primary hyperoxaluria characterized by failure to transaminate glyoxylate resulting in accumulation of calcium oxalate in various tissues that has material basis in homozygous or compound heterozygous mutation in the AGXT gene on chromosome 2q37.3.
Identifier: DOID:0111670
Synonyms: alanine-glyoxylate aminotransferase deficiency; glycolic aciduria; Hepatic AGT Deficiency; HP1; Oxalosis 1; oxalosis I
Parent terms: is a primary hyperoxaluria
Evidence codes: IEA electronic annotation

Associated genes (1):
- agxt-1 (Alanine--glyoxylate aminotransferase): implicated via orthology, IEA based on AGXT (Hsa), Agxt (Dme), Agxt (Mmu)
